# Arterial occlusion

Organism: Homo sapiens
Source: Human Phenotype Ontology gene annotations

Blockage of blood flow through an artery.

Genes with this phenotype in their diseases (3):
- AGXT (alanine--glyoxylate aminotransferase): primary hyperoxaluria type 1 (OMIM:259900)
- NT5E (5'-nucleotidase ecto): Hereditary arterial and articular multiple calcification syndrome (ORPHA:289601, very frequent)
- SERPINC1 (serpin family C member 1): hereditary antithrombin deficiency (OMIM:613118)

Identifier: HP:0025324
Parent terms: is a Abnormal arterial physiology
